Organism: Dictyostelium discoideum
Source: Gene Ontology annotations
Aspect: molecular function
Evidence codes: IBA biological aspect of ancestor

Genes annotated directly (2):
- clcF (CLC 1/2 family protein): enables, IBA
- clcE (CLC 1/2 family protein): enables, IBA

GO term: voltage-gated chloride channel activity
Enables the transmembrane transfer of a chloride ion by a voltage-gated channel. A voltage-gated channel is a channel whose open state is dependent on the voltage across the membrane in which it is embedded.
Identifier: GO:0005247
Synonyms: voltage gated chloride channel activity; voltage-dependent chloride channel activity
Parent terms: is a chloride channel activity; is a voltage-gated monoatomic anion channel activity
